# MAML1-RBP-Jkappa- ICN1 complex

Organism: Canis lupus familiaris
Source: Gene Ontology annotations
Aspect: cellular component
Evidence codes: IEA electronic annotation

A protein complex that consists of the intracellular domain of Notch1 (ICN1), the DNA-binding transcription factor RBP-Jkappa, and the transcriptional coactivator Mastermind-like-1 (MAML1); the complex is involved in transcriptional activation in response to Notch-mediated signaling.

Genes annotated directly (2):
- NOTCH1 (notch receptor 1): part of, IEA
- MAML1 (mastermind like transcriptional coactivator 1): part of, IEA

Identifier: GO:0002193
Synonyms: MAML1-CSL-ICN1; MAML1-CSL-Notch1 complex; MAML1-RBP-Jkappa-Notch1 complex
Parent terms: is a protein-containing complex
